Compounds and their targets, DGIdb
Organism: Homo sapiens

NOCARDAMINE: KDM4E (DTC)
GNF-PF-628: KDM4E (DTC); ALDH1A1 (DTC); BAZ2B (DTC)
SE-(METHYL)SELENOCYSTEINE HCL: KDM4E (DTC); EHMT2 (DTC)
DNDI1417319: KDM4E (DTC); GNAS (DTC); ALDH1A1 (DTC)
MALTOL: KDM4E (DTC); KDM4A (DTC)
XANTHURENATE: KDM4E (DTC); KDM4A (DTC)
L690330: KDM4E (DTC); POLK (DTC)
DEMETHYL-CANTHARIDIN: KDM4E (DTC); PPP1CA (DTC)
DIPICOLINIC ACID: KDM4E (DTC); PTPN22 (DTC)
2,3,4'-TRIHYDROXY-4-METHOXYBENZOPHENONE: KDM4E (DTC); RECQL (DTC); POLK (DTC)
(+)-CIS-DIOXOLANE IODIDE: KDM4E (DTC); SLC5A7 (DTC); EHMT2 (DTC)
TCMDC-123769: KDM4E (DTC); SNCA (DTC); BAZ2B (DTC)
FLEROXACIN: KDM4E (DTC); TOP2A (TTD)
KOJIC ACID: KDM4E (DTC); TYR (DTC)
Hydroxyqunoline analog 4: KDM4E (TTD)
N-oxalyl-D-tyrosine derivative 7: KDM4E (TTD)
Hydroxyqunoline analog 3: KDM4E (TTD)
N-oxalyl-D-tyrosine derivative 3: KDM4E (TTD)
Pyridine-2,4-dicarboxylic acid analog 2: KDM4E (TTD)
Pyridine-2,4-dicarboxylic acid analog 4: KDM4E (TTD)
Hydroxyqunoline analog 1: KDM4E (TTD)
Hydroxyqunoline analog 2: KDM4E (TTD)
N-oxalyl-D-tyrosine derivative 1: KDM4E (TTD)
N-oxalyl-D-tyrosine derivative 8: KDM4E (TTD)
N-oxalyl-D-tyrosine derivative 9: KDM4E (TTD)
Pyridine-2,4-dicarboxylic acid analog 1: KDM4E (TTD)
Pyridine-2,4-dicarboxylic acid analog 3: KDM4E (TTD)
Hydroxyqunoline analog 5: KDM4E (TTD)
N-oxalyl-D-tyrosine derivative 2: KDM4E (TTD)
N-oxalyl-D-tyrosine derivative 4: KDM4E (TTD)
N-oxalyl-D-tyrosine derivative 5: KDM4E (TTD)
N-oxalyl-D-tyrosine derivative 6: KDM4E (TTD)
US10040779, Example 1: KDM5A (TTD)
1190312-92-5: KDM5A (TTD)
US9714230, 46: KDM5A (TTD)
US10022354, Example 152: KDM5A (TTD)
US10174026, Example 99: KDM5A (TTD)
AKOS020330656: KDM5A (TTD)
US10022354, Example 151: KDM5A (TTD)
US10022354, Example 5: KDM5A (TTD)
